CHOP-ATF4 complex
Macaca mulatta, Gene Ontology annotations

A heterodimeric transcription factor complex that is composed of CHOP (C/EBP homology protein, GADD153) and ATF4 (activating transcription factor 4, also known as cAMP response element binding protein-2/CREB-2) subunits.

Identifier: GO:1990617
Synonyms: ATF4-CHOP heterodimer; CHOP-ATF4 heterodimer; CHOP-CREB-2 complex; CHOP/ATF4 complex; GADD153-ATF4 complex
Parent terms: is a RNA polymerase II transcription regulator complex
Aspect: cellular component
Evidence codes: IBA biological aspect of ancestor; IEA electronic annotation

Genes annotated directly (2):
- DDIT3 (DNA damage inducible transcript 3): part of, IEA; IBA
- ATF4 (activating transcription factor 4): part of, IEA
